Organism: Homo sapiens
Source: miEAA, NPInter mature

microRNAs (69):
hsa-miR-101-3p, hsa-miR-106a-3p, hsa-miR-106b-3p, hsa-miR-10b-3p, hsa-miR-1179, hsa-miR-1206, hsa-miR-1271-5p, hsa-miR-1276, hsa-miR-1279, hsa-miR-132-3p, hsa-miR-17-3p, hsa-miR-181a-3p, hsa-miR-181b-5p, hsa-miR-181c-3p, hsa-miR-181d-5p, hsa-miR-182-3p, hsa-miR-200b-3p, hsa-miR-203a-3p, hsa-miR-20a-3p, hsa-miR-20b-3p, hsa-miR-223-3p, hsa-miR-302b-3p, hsa-miR-302c-3p, hsa-miR-302d-3p, hsa-miR-3074-3p,
hsa-miR-30a-3p, hsa-miR-3140-3p, hsa-miR-3159, hsa-miR-3182, hsa-miR-3183, hsa-miR-339-3p, hsa-miR-33a-3p, hsa-miR-33b-3p, hsa-miR-361-3p, hsa-miR-374a-3p, hsa-miR-376a-5p, hsa-miR-378a-5p, hsa-miR-4262, hsa-miR-4268, hsa-miR-4279, hsa-miR-4287, hsa-miR-455-3p, hsa-miR-491-3p, hsa-miR-516a-3p, hsa-miR-516b-3p, hsa-miR-520b-3p, hsa-miR-520c-3p, hsa-miR-520e-3p, hsa-miR-526b-3p, hsa-miR-549a-3p,
hsa-miR-570-3p, hsa-miR-579-3p, hsa-miR-582-3p, hsa-miR-586, hsa-miR-590-3p, hsa-miR-593-3p, hsa-miR-615-3p, hsa-miR-623, hsa-miR-626, hsa-miR-629-3p, hsa-miR-652-3p, hsa-miR-653-5p, hsa-miR-656-3p, hsa-miR-664a-3p, hsa-miR-744-3p, hsa-miR-877-3p, hsa-miR-890, hsa-miR-935, hsa-miR-96-3p

microRNA set: HIST1H2BD
